Organism: Rattus norvegicus
Source: Rat Genome Database disease ontology annotations
Evidence codes: ISO sequence orthology; ISS sequence or structural similarity

Genes annotated directly (22):
- Arsa (arylsulfatase A): ISO from ClinVar PMID:10477432
- Bace2 (beta-secretase 2): ISO PMID:22074738
- Chchd10 (coiled-coil-helix-coiled-coil-helix domain containing 10): ISO from ClinVar PMID:24934289
- Chmp2b (charged multivesicular body protein 2B): ISO from CTD PMID:16041373; ISO PMID:16041373; ISO PMID:19202337; 1 more
- Csf1r (colony stimulating factor 1 receptor): ISO from ClinVar PMID:25741868
- Erbb4 (erb-b2 receptor tyrosine kinase 4): ISO from ClinVar PMID:28492532
- Grn (granulin precursor): ISO from ClinVar PMID:16199547; ISO PMID:16862116; ISO PMID:16983685; 4 more
- Hnrnpa2b1 (heterogeneous nuclear ribonucleoprotein A2/B1): ISO from ClinVar PMID:23455423
- Lrrk2 (leucine-rich repeat kinase 2): ISO from ClinVar; ISO PMID:17639429
- Mapt (microtubule-associated protein tau): ISO from ClinVar PMID:10076890; ISO from CTD PMID:10802785; ISO PMID:16407562; 2 more
- Marchf4 (membrane associated ring-CH-type finger 4): ISO from ClinVar PMID:29476165
- Mobp (myelin-associated oligodendrocyte basic protein): disease progression, ISO PMID:24994843
- Nefl (neurofilament light chain): ISO PMID:29391125
- Optn (optineurin): ISO from ClinVar PMID:25741868
- Prkn (parkin RBR E3 ubiquitin protein ligase): disease progression, ISO PMID:18817929
- Psen1 (presenilin 1): ISO from ClinVar PMID:10441572; ISO from CTD PMID:11094121
- Setx (senataxin): ISO from ClinVar PMID:28492532
- Slc20a2 (solute carrier family 20 member 2): ISO from ClinVar PMID:23334463
- Tardbp (TAR DNA binding protein): ISO from ClinVar PMID:18802454; ISS from MouseDO
- Trem2 (triggering receptor expressed on myeloid cells 2): ISO from ClinVar PMID:23582655; ISS from MouseDO
- Tubb4a (tubulin, beta 4A class IVa): ISO from ClinVar PMID:25741868
- Vcp (valosin-containing protein): ISS from MouseDO

Genes annotated directly: ISO from ClinVar (7):
Ccnf Glt8d1 Tnk1 Chrnb4 Mef2c Tm2d3 Csde1

Shown not to apply (2):
- Chmp2b : no association, ISO PMID:16979267
- Mapt : no association, ISO PMID:17386961

Further genes annotated to more specific terms (23):
Adam10, Anxa11, Atf2, C9orf72, Creb1, Cyld, Egf, Fos, Fus, Hnmt, Hnrnpa1, Jagn1, Kif5a, Map2k6, Prnp, Snca, Sncb, Sqstm1, Tbk1, Tnf, Ttc3, Tuba4a, Ubqln2

Disease: frontotemporal dementia
A dementia characterized by progressive neuronal loss predominantly involving the frontal and/or temporal lobes of the brain resulting in a gradual and progressive decline in behavior or language.
Identifier: DOID:9255
Synonyms: DDPAC; disinhibition dementia parkinsonism amyotrophy complex; Disinhibition Dementia Parkinsonism Amytrophy Complex; Familial Pick's Disease; Familial Pick Disease; FLDEM
Parent terms: is a basal ganglia disease; is a Frontotemporal Lobar Degeneration
Child terms with annotated genes: inclusion body myopathy with Paget disease of bone and frontotemporal dementia (6); frontotemporal dementia 1 (2); amyotrophic lateral sclerosis type 6 (1); amyotrophic lateral sclerosis type 15 (1); amyotrophic lateral sclerosis type 22 (1); frontotemporal dementia 2 (2); primary progressive aphasia (4); Pick's disease (10); Frontotemporal Dementia and/or Amyotrophic Lateral Sclerosis (12)
